Organism: Homo sapiens
Source: Human Phenotype Ontology gene annotations

Genes with this phenotype in their diseases (2):
- ATXN7 (ataxin 7): spinocerebellar ataxia 7 (OMIM:164500)
- ATXN1 (ataxin 1): spinocerebellar ataxia type 1 (OMIM:164400)

Phenotype: Genetic anticipation with paternal anticipation bias
A type of genetic anticipation observed predominantly upon transmission from affected males.
Identifier: HP:0003744
Parent terms: is a Genetic anticipation
